GO term: extrinsic component of cytoplasmic side of plasma membrane
Species: Sus scrofa
Database: Gene Ontology annotations
Description: The component of a plasma membrane consisting of gene products and protein complexes that are loosely bound to its cytoplasmic surface, but not integrated into the hydrophobic region.
Identifier: GO:0031234
Synonyms: extrinsic to internal leaflet of plasma membrane; extrinsic to internal side of plasma membrane
Parent terms: is a extrinsic component of plasma membrane; part of cytoplasmic side of plasma membrane
Child terms with annotated genes: heterotrimeric G-protein complex (36)
Aspect: cellular component
Evidence codes: IBA biological aspect of ancestor; IEA electronic annotation

Genes annotated directly (2):
- TGM3 (transglutaminase 3): located in, IEA
- PLEKHA4 (pleckstrin homology domain containing A4): is active in, IBA | located in, IEA

Genes annotated directly: is active in, IEA (5):
- TIRAP (TIR domain containing adaptor protein)
- MYD88 (MYD88 innate immune signal transduction adaptor)
- JAK3 (Janus kinase 3)
- JAK2 (Janus kinase 2)
- JAK1 (Janus kinase 1)

Further genes annotated to more specific terms (36):
A0A287ACS9 GNA11 GNA12 GNA13 GNA14 GNA15 GNAI1 GNAI2 GNAI3 GNAL GNAO1 GNAQ GNAS GNAT1 GNAT2 GNAT3 GNAZ GNB1 GNB2 GNB3 GNB4 GNG10 GNG11 GNG12 GNG13
GNG14 GNG2 GNG3 GNG4 GNG5 GNG7 GNG8 GNGT1 GPR88 LOC100621431 LOC110255211
